Organism: Homo sapiens
Source: Enrichr library Rummagene signatures
Set type: gene sets mined from supplementary tables of open-access papers
Resource: https://rummagene.com/

Labelled up (37):
- TGFA (transforming growth factor alpha)
- MAP4K2 (mitogen-activated protein kinase kinase kinase kinase 2)
- BUD13 (BUD13 spliceosome associated protein)
- SIAH3 (siah E3 ubiquitin protein ligase family member 3)
- BTBD8 (BTB domain containing 8)
- CYFIP2 (cytoplasmic FMR1 interacting protein 2)
- CNTN2 (contactin 2)
- PAXBP1 (PAX3 and PAX7 binding protein 1)
- CD300LF (CD300 molecule like family member f)
- GALR3 (galanin receptor 3)
- PAQR4 (progestin and adipoQ receptor family member 4)
- PLAG1 (PLAG1 zinc finger)
- FATE1 (fetal and adult testis expressed 1)
- STX3 (syntaxin 3)
- FANCG (FA complementation group G)
- FAM3D (FAM3 metabolism regulating signaling molecule D)
- RGS2 (regulator of G protein signaling 2)
- SLITRK4 (SLIT and NTRK like family member 4)
- ASIC3 (acid sensing ion channel subunit 3)
- ANKRD42 (ankyrin repeat domain 42)
- ABHD17A (abhydrolase domain containing 17A, depalmitoylase)
- ZNF773 (zinc finger protein 773)
- HSH2D (hematopoietic SH2 domain containing)
- VPS54 (VPS54 subunit of GARP complex)
- WDR27 (WD repeat domain 27)
- KRT40 (keratin 40)
- HAUS8 (HAUS augmin like complex subunit 8)
- ZNF419 (zinc finger protein 419)
- ZNF35 (zinc finger protein 35)
- HTRA4 (HtrA serine peptidase 4)
- FAM163A (family with sequence similarity 163 member A)
- CNGB1 (cyclic nucleotide gated channel subunit beta 1)
- CDK19 (cyclin dependent kinase 19)
- RFESD (Rieske Fe-S domain containing)
- CENPQ (centromere protein Q)
- SLC35F3 (solute carrier family 35 member F3)
- SLC7A7 (solute carrier family 7 member 7)

Gene set: PMC7260207-41389 2020 243 MOESM4 ESM.xlsx-Top 25 Up Or Down Genes-2000-2020 QIAGEN All Rights Reserved
Study: PMC7260207
